# granular eminence

Organism: Danio rerio
Source: ZFIN single-gene phenotypes, by affected structure or process
Aspect: zebrafish anatomy

Brain structure which is paired and part of the vestibulolateralis lobe of the cerebellum and extends fibers into the cerebellar crest. From Neuroanatomy of the Zebrafish Brain.

Genes whose perturbation gives this phenotype (1):
- atoh1c (atonal bHLH transcription factor 1c): (has fewer parts of type cerebellar granule cell) atoh1c<fh367/fh367> ZDB-PUB-180321-2; (cerebellar granule cell differentiation decreased occurrence) atoh1c<fh367/fh367> ZDB-PUB-180321-2; (cerebellar granule cell decreased amount) atoh1c<fh367/fh367> ZDB-PUB-180321-2

Identifier: ZFA:0000212
Synonyms: eminentia granularis; lateral granular eminence
Parent terms: is a anatomical entity; is a multi-tissue structure; part of vestibulolateralis lobe
